Organism: Mus musculus
Source: TFLink, small- and large-scale evidence (part 1 of 2)

Targets (4971):
Nuf2, Nsun4, Ddx6, Rasal2, Ell, Kbtbd3, Hsp90ab1, Eif3k, Csde1, Mboat2, Hnrnpf, Slfn14, Tgm2, Arhgdia, Ssh2, Fam90a1b, Lypla2, Rnf41, Ebna1bp2, Cdk4, Map3k2, Ripk1, Sod2, Fxyd5, Timm17b,
Atp6v0b, Cotl1, Hdhd3, Vcpkmt, Irf9, Efna1, Ap1b1, Safb2, Dnajc14, Irf5, Flcn, Noc2l, Ppp1r13l, Bscl2, Atxn7l1, Cep350, Fos, Rmi1, Slc25a44, Mbtps1, Mnt, Arglu1, Syce2, Myl12b, Harbi1,
Hap1, Trpc4ap, Rnf214, Des, Tex30, Tbc1d22b, Enc1, Dnajc4, Foxm1, Ttc17, Pacrg, Cnn3, Flii, N4bp1, Pusl1, Trmt5, Srd5a1, Nat10, Aamp, Cenatac, Taf8, Paxbp1, Cdan1, Fam53b, Cyth3,
Cry1, Hgs, Zfp974, Rnf157, Med12, Calr, Pcdhgc4, Klhl26, Rbck1, Mllt1, Slc9a8, Sh3gl1, Psma7, Rdx, Pds5a, Nav2, Csnk1a1, Nck1, Mtx3, Jdp2, Actb, N4bp2l1, Bbs4, Cops8, Sptbn1,
Tnfrsf8, Trim8, Ttc19, Fignl1, Fbxo5, Kxd1, Rgl1, Arl6ip4, Socs7, Adgra2, Naa20, Ulbp1, Metap2, St3gal4, Dok3, Slc25a5, Eif5, Arv1, Nckipsd, Cdc6, Surf4, Stc2, Capza2, Washc1, Srrd,
Trak2, Ccdc83, Echdc3, Bcorl1, Wdr26, Usb1, Ino80e, Rassf7, Nck2, Commd1, Tgfbrap1, Trib2, Golga7, Dda1, Podxl, Cyp4f17, Dlgap5, Ttc41, Cdc42se2, Zfp786, Gm29394, Phrf1, G3bp2, Aplp2, Ehbp1l1,
Ppip5k1, Card11, Ppp1r2, Copg2, Sec23a, Slc25a22, Rbak, Odf2, Pbrm1, Myrf, Exo5, Ssbp4, Rgs11, Wdr45b, Rpusd4, Ndst3, Ap2b1, Pter, Ttll4, Prpf40a, Numb, Srsf9, Hbegf, Ptk2b, Gorasp2,
Traf6, Nfs1, Smpd5, Trim34b, Zfp605, Pura, Ctnnb1, Calm1, Zbtb14, Eaf2, Mrpl34, Thra, Pold1, Abhd10, Cyb561d1, Exoc6b, Pogk, Il6st, Uba7, Mboat1, Sptbn4, Taf5l, Psme1, Pycard, Dcaf11,
Ubb, Ddb2, Mpp2, Mbd6, Rps19bp1, Zfp579, Arhgap30, Apoo, Arl8a, Rybp, Aff4, Afg1l, Lrrc25, Kri1, Slc30a1, Srrt, Smad5, Snap47, Tgfbr1, Spib, Egfl7, Amfr, Klhdc10, Fam3c, Rwdd3,
Nsmce1, Add3, Sp4, Wiz, Ndel1, Dnai4, Sipa1l1, Dusp12, Togaram1, Npm1, Snx21, Rmc1, Ergic1, Mrps14, Cspp1, Cnot1, Mto1, Setd2, Txlnb, Gtf2e1, Klhl12, Rab5a, Lrrc74b, Ago1, Sack1d,
Ythdf3, Tnfrsf18, G430095P16Rik, Orc4, Dgkz, Ripk2, Rbm12, Antkmt, Nsun2, Sphk2, Rnf17, Bsg, Cpne7, Adh5, Cenpx, Fam222a, Ube2g2, Afg3l1, Cask, Xxylt1, Reep6, Arl8b, Acer2, Necap2, Pja2,
Rtn4, Nbeal1, Zdhhc9, Cdk1, Rnf113a1, Trappc1, Dvl1, Chchd7, Bnip3l, Ptpn13, Swt1, Cd274, Ssr2, Nt5c2, Utp6, Rrp1, Gucd1, Hmces, Zbtb11, Dhx30, Bcl11a, Rnf24, Homer1, Hgsnat, Sergef,
Gtf2h5, Cdc40, Ubn2, Rmdn1, Add1, D930048N14Rik, Gm20390, Dalrd3, Prkab1, Mpv17l2, Unk, Trim13, Eif3e, Eral1, Cdon, Lcor, Lag3, Zfp217, Hoxc5, Map3k4, Dstyk, Dlg1, Tspan14, Cdk6, Glt28d2,
Ctr9, Hemk2, Snip1, Rragc, Rundc3a, Atp11b, Nfkbiz, Aktip, Eif1a, Zfp598, Snx32, Ro60, Fbxo28, Golph3, Uap1l1, Snx29, Ccdc62, Sigmar1, Mast3, Slc25a15, Gemin8, Hs1bp3, Tmco1, Lrp12, Pgrmc2,
Rfesd, Heca, Tmem138, Pyroxd2, Zfp143, Eif3j1, Slc38a12, Hivep1, Scap, Herc4, Lrrc8a, Ip6k2, Myl4, Otud1, Eif4enif1, Smad7, Chrnb1, Lactb2, Vapa, Nmbr, Cramp1, Gm16253, Cdc14b, Ston1, Rcc2,
Tst, Sting1, Etv1, Stat3, Man1a, Opn3, Trabd, Glis2, Zfp800, Ero1a, Brf2, Anxa6, Arid1a, Tmem164, Gabarapl2, Galk2, Adrm1, Slc22a23, Fosl2, Pik3ca, Miga1, Polr1f, Slc6a8, Ncapg, Cox19,
Camsap2, Ppp1r13b, Zbtb4, Tmem248, Bclaf3, Pnpla7, Erbb3, Trap1, Dffb, Eef1a1, Cxcr5, Ndufa5, Ptges3, Gin1, Sympk, Tab2, Zdhhc20, Hivep2, Fam98a, Jade1, Slc38a6, Rab33b, Slc6a9, Ggta1, Trip4,
Nol4l, Ggps1, Slc25a17, Chmp6, Tcn2, Wnt10a, Slain2, Dynll1, Plscr1, Jmjd4, Elavl1, Crmp1, Acap3, Nxpe3, Trappc9, Casc3, Arl6ip1, Ap2m1, Tfg, Scaf11, Poc1b, Pidd1, Zhx1, Septin1, Naa25,
Dock2, Wbp2, Zfp36l2, Zfp706, Hmgxb4, Tspo2, Ttc1, Pomt1, Fibp, Cbr1, Flvcr1, Mrm3, Cdk5r2, Nqo2, Ptprj, Hnrnpul1, Slc67a1, Hyal3, Hspe1, Ube2z, Pdcd10, Agtpbp1, Edem1, Vps18, Ppp2r5e,
Rwdd1, Senp8, Herpud1, Gnb1, Dcaf1, Hsd17b14, Chst12, Dop1b, Rhbdf2, Prkce, Tmem245, Zfp26, Napg, Ints3, Tatdn2, Mcrip1, Psmb7, Asph, Nectin2, Ptprs, Rnaseh1, Usp42, Ncoa2, Ppm1m, Zfp398,
Cdadc1, Ldlr, Numbl, Rab1a, Akt2, Shox2, Cacul1, Vasp, Nxph3, Tmem263, Samd4, Isy1, Efcab14, Ucp2, Ccdc43, Rmdn3, Abcc5, Ccdc8, Niban2, Ogfod3, Lyar, Eps15l1, Orai1, Pwwp3b, Endov,
Kras, Fam168a, Jun, Vps33b, Cyld, Lemd2, Pxn, Immt, Cbs, Rnf185, Bms1, Thbs3, Ccdc38, Tmem158, Dnah1, 4930524J08Rik, Rassf1, Slc14a1, Nfkbid, Cep89, Haus8, Mettl18, Abhd14a, Adamts20, Il9r,
Tzmp1, Cbx6, Kiaa0100, Dpm2, Slc6a3, Foxp1, Fam120a, Atg3, Rac2, Tssk6, Micall1, Rictor, Utp4, Rap2c, Mettl14, Plekhg3, Zfp667, Dbt, Kctd9, Ubr1, Armh3, Nupr1, Slfn3, Alad, Cstf2,
Wdr25, Ppp2r5b, Cyth4, Coro2a, Orai2, Dync1li1, Ptpru, Prps1l3, Brms1l, Ube2e3, Sema3b, Tprg1l, Hsf1, Abraxas1, Anapc4, Chst15, Stag1, Wdr74, Chpf2, Prdm15, Gm11175, Lrrfip1, Myo1c, Rhpn2, Bcat2,
Raver1, Cdc37l1, Ppat, Clk2, Cdnf, Tfeb, Man2c1, Chd1, Cep164, Trim3, Vipas39, Azin1, Saxo2, Uqcrc2, Eef1e1, Hdgfl2, Spast, 4933424G06Rik, Ndufb6, Tpst2, Ddx54, Ntan1, Pcgf5, Meis1, Pip4k2a,
Tigit, S1pr2, Txndc11, Mogs, Dock11, Frs3, Arhgap45, Zfp74, Lyrm9, Hook2, Etv4, Dpm3, Nsg2, Dbp, Hnrnpd, Ccnf, Adap1, Kdm5c, Kif7, Nosip, Cwc15, Zswim7, Cds2, Fads1, Crim1,
Kcnh2, Mbd5, Entpd5, Vps13c, Zfp428, Mapkapk3, Shq1, Pskh1, Zfp212, Ccni, Aldh18a1, Zeb1, Cnot2, Rab3d, Top3b, Ccdc9b, Fam219a, Tmem185b, Tgif2, Psrc1, Arid3a, Myo15a, Glul, Phactr3, Psmd7,
Slc7a6, Gimap8, Usp32, Zcchc24, Srp72, Sh3bp5, Gfi1b, Ccdc40, Ormdl2, Rhof, Eef2k, Slc2a1, Smarce1, Ptpn12, Sirpa, Zbtb26, Foxo3, Smad2, Anp32a, Tfdp2, Sft2d1, Rnf169, Aamdc, Rpl11, Mettl1,
Fbxo3, Irf2bpl, Zup1, Metrnl, Alg10, Mttp, Dnlz, Mfsd11, Bicdl1, Trappc5, Eif4g1, Hmbox1, Cdc25a, Ogfr, Ext1, Arpc1a, Mettl25b, Hsd17b7, Treml4, Uevld, Birc6, Crlf3, Oxsr1, Aasdh, Gm2a,
Prr12, Brd9, Fam171b, H2az2, Nampt, Ier3ip1, Lars2, Aifm1, Gli1, Tdrd5, Kmt2e, Ncor2, Rnf6, Isoc2a, Fnip1, Lmbr1l, Anapc5, Pcbp3, Gpatch8, Hnrnpll, Fzd7, Wasf2, Siae, Drc10, Gab2,
Zc3h15, Ak1, Deptor, Clic4, Pabir1, Zscan25, Pcbp2, Swap70, Ciart, Sat1, Vps37a, Epg5, Bnip2, Slc39a11, Man2b2, Ddias, Appl2, Psme3ip1, Dpy19l1, Larp1, Fstl3, Dlst, Guk1, Zfp36, Fgfr3,
Stoml2, Zfp319, Rag2, Rab30, Ncoa4, Vps51, Cd37, Tef, Tmem214, Dbndd1, Alkbh2, Mta2, Rabgap1, Hirip3, Glyr1, Mtmr1, Smyd5, Rapgef1, Sf3b4, Samd1, Heatr6, Spred2, Otud7b, Slc35f5, Eva1c,
Tecr, Frmd5, Cert1, Ssbp3, Sir2l1, Taf15, Snrpa1, Zfp110, Dcakd, Zdhhc17, Myo5a, Arhgap26, Znfx1, Oxct1, Atad2, Zfp82, Lonp1, Lmtk2, Nrf1, Cacna1g, Polr2e, Tspan33, Fus, Eif1ax, Xtbd1,
Mrps34, Rest, Fam78a, Ranbp3, Nrdc, Zfp764l1, Arhgap22, Mbd3, Arl10, Idh3a, Atp6v1b2, Ptpn9, Lmna, Atp2c1, Umad1, Zmiz1, Eif2b4, Sart1, Uspl1, Asb6, Rnf141, Zmym1, Ubxn1, Snx25, Dctn6,
Plbd2, Ranbp6, Mrps21, Stk36, Tmem38a, Fgd6, Tmem167b, Bud13, Minpp1, Fau, Opa3, Fam222b, Fbxo10, Vegfb, Spi1, Nmt1, Adamtsl5, Pex13, Mt3, Ankrd52, G2e3, Pdcl3, Slc17a9, Hscb, Plekhh3,
Scai, Phf13, Qtman, Pmpcb, Eef1akmt3, Uhmk1, Arfgef2, Hsd11b2, Csnk2a2, Cd200, B4galt7, Dbnl, Hs6st1, Zc3h14, Fkbp11, Dap3, Evi2b, Lsm12, Mfsd2b, Rnf38, Psmc3ip, Cfdp1, Srpk3, Mpc2, Lyst,
Plp2, Sun2, Ap3b1, Asxl1, Foxn3, Plekhm3, Lrwd1, Rnf14, Rspry1, Dlg3, Nkiras2, Rbx1, Napa, Ttc9c, Gfpt2, Psmc2, Hspa8, Rpl24, Fem1b, Cdh15, Mmp11, Gcn1, Adamts7, Ass1, Mideas,
Eif4ebp2, Nfkb2, Pisd, Pdk2, Gapdh, Rinl, Zfp318, Hcfc1, Nuak1, Tff1, Tspan4, L1cam, Naga, Aagab, Slco4a1, Klhl9, Fuca1, Cdk12, Spdye4b, Clcn2, Ryk, Bbs5, Tbl1x, Smurf2, Nacc1,
Spop, Naa40, Ncstn, Uba3, Cfap97, Max, Sap30bp, Gm37240, Itpkb, Prpsap1, Rab12, Speg, Lrrc66, Nr4a1, Brd1, Zfp395, Zfp672, Glt8d1, Uchl5, Edc3, Tacc1, Phf20l1, Gtpbp3, Plagl2, Kat6a,
Atp6v0a2, Fbxl20, Parl, Tmem185a, Mief2, Ago3, Copa, Rasd1, Zfas1, Zfp281, Atg4b, Mkks, Rad54l2, Cdca2, Itpripl1, Trim24, Emc7, Nfe2l2, Slc7a6os, Myo18a, Nvl, Optc, Kmt2a, Krit1, Zcrb1,
Srl, Ankrd37, Ugp2, Tnfsf14, D630045J12Rik, Lrp4, Pgrmc1, Gon7, Ppil3, Rnf103, Rnf20, Slc4a8, Spg21, Acox3, Marveld1, Mylip, Gm21992, Eefsec, Acacb, Robo3, Oxr1, Bcdin3d, Abcg4, Hps5, Emg1,
Ube2d2a, Mylk3, Ubfd1, Mark2, Sike1, Zpbp2, Rab23, Wdr59, Pcyox1l, Plcb2, Syt2, Hectd4, Mtmr9, Edf1, Rap1b, Mbd2, Tsga10, Lig4, Nemp2, Polr3h, Snx19, Jade3, Dnaaf1, Rpa1, Tmem14c,
Tmem106c, Atad1, Mtch1, Apbb3, D3Ertd751e, Sar1b, Pex6, S100a4, Dnajc1, Mob3c, Ube2v1, Med19, Pigk, Slc66a3, Cnot7, Palld, Rce1, Tbc1d31, Asns, Lipe, Atp5pd, Ncaph2, Sorcs2, Rps16, P2rx4,
Itpripl2, Stambpl1, Coxfa4l2, Utp3, Gpatch2l, Fdxr, Tas1r1, Asic4, Ninj2, Jpt2, Vps28, Kat6b, Prrc2b, Bin2, Vdac1, Nherf1, Ube2h, Zmynd11, Alcam, Thoc3, Slc15a4, Snapc4, Eid1, Pdik1l, Ankrd13d,
Dusp19, Snrnp27, Mrpl13, Psma6, Nprl2, Sar1a, Wtap, Ska3, Zc3h12c, Rpl22, Btbd19, Nup188, Klhl7, Atp5mk, Dusp22, Stat5a, Csk, Cth, Psma4, Vangl2, Uhrf1, Bach1, Nipbl, Golga1, Cep104,
Wdtc1, Mtg2, Capn1, Lratd2, U2af2, Sptlc1, Cd40, Fbxl19, Snx30, Necap1, Gosr1, Kdm3a, Rin3, Otub1, Arhgap39, Cdc16, Nubp1, Trp53bp2, Dnajc7, Cd5, Hsd3b7, Erlin1, 2310057M21Rik, Ahcyl1, Ercc6l,
Tmem109, Rfc2, Rbbp6, Paqr4, Zbtb38, Ccdc92, Tmem39a, Phactr4, Cinp, Ggnbp1, Gnaq, Pank3, Elovl1, Sertad3, Dpp7, Usp31, Znrd2, Bpi, Sap30l, Pak2, Hmgn2, Ap1g1, Megf8, Zyx, Rpa3,
Syngap1, Clcnkb, Rab3ip, Dpp8, Enoph1, Foxred1, Zfp106, Zfp69, Atxn1l, Eif1ad, Gls, Rabl3, Camkk2, Hmgxb3, Ears2, Cdk2ap1, Reep5, Celf6, Atp5pf, Nf2, Zgpat, Plek2, Tomm22, Gpi1, Plscr3,
Sertad1, Lcorl, Jmjd6, Tsc2, Tbc1d7, Sac3d1, Dennd2c, Batf3, Rps23, Fgf9, Ccdc97, B3glct, Xylt2, Magi3, Srrm1, Toe1, Cryzl1, Slc35a2, Pigz, Arf4, Rabgap1l, Stard3, Vps72, Arhgap23, Otud5,
Ece1, Meis3, Appl1, Uxt, Srd5a3, Kctd6, Nfix, Atp5f1d, Sfr1, Mrps16, Fosb, Eif2b5, Ms4a1, Cap1, Fam227b, Gm42957, C1ql4, Ddhd1, Ciao3, Fam193a, Rps3, Dr1, Memo1, Zfp451, Rpl29,
Tma16, Rpl18, Tom1l2, Rfx3, Espnl, Uqcc3, Fkbp3, Agfg2, Zfp768, Znhit6, Gopc, Cnot3, Septin2, Atp5mc2, Axin2, Ddx20, Camsap1, Hdlbp, Pdcd11, Rps19, Katnbl1, Atosb, Ctcf, Syncrip, Ccdc57,
Calm3, Zfp518a, Ldb1, Rsrp1, Mettl8, Gla, Ccndbp1, Nt5m, Mapk8, Fem1c, Tbck, Sh3bp5l, Abracl, Crisp2, Sox12, Hip1, Timm9, Usp28, Cdk9, Eif2ak2, Dusp14, Fads3, Bcl2l11, Cacfd1, Otop2,
Zfp296, Angel1, Sarnp, Cabp1, Trpm8, Jade2, Suclg2, Pgam5, Lrrc14, Tbcc, Rheb, Ackr3, Lbr, Litaf, Tomm6, Dmtf1, Tmed3, Pias1, Plag1, Ache, Fgfr2, Tm2d2, Axdnd1, Prdx1, Cd70,
Rreb1, Zbtb6, Prkcsh, Bdh1, Mul1, Ccsap, Nr4a3, Slc35a4, Tubgcp2, Bop1, Bcl2l1, Rasgrp2, Sdhaf2, Eif4e2, Atp10d, Ube2d3, Mzt1, Anxa4, Gpr146, Elf4, Nemp1, Ppp4c, Slc60a1, Atmin, Dmxl1,
Abhd12, Wnt11, Pbxip1, Lhfpl2, Sft2d2, Morc2a, Zbtb1, Pik3ip1, Stim2, Cdk16, Iqch, Dock10, Atn1, Plxnc1, Ramacl, Coq8b, Tuba1c, Fbxo38, Peli1, Zfp646, Ehd2, Dcp1a, Txnl4b, Alyref, Actl6a,
Galnt4, Wdr24, Pde1c, Rtn2, Pklr, Lias, Ftl1, Wdfy2, Mterf4, Ap3s2, Pip5k1a, Mrpl12, Spata1, Pet117, Lrrc24, Stx2, Tmem69, Zfr, Rmp64, Atg16l1, Zcchc9, Lgals3, Sec22b, Eif4h, Setd1b,
Mydgf, Ywhaz, Gm10840, Fut7, Odad4, Nsd3, Glg1, Cib2, Zbtb35, Rcn3, Tgfbr2, Ngly1, Dpf1, Ypel3, Fis1, G6pdx, Deaf1, Zfp446, Kdm6a, Socs5, Bora, Parm1, Fth1, Atp7a, Nsmce4a,
Ube2g1, Fbxl13, Cpne4, Snx13, Dph1, Eif3h, Ncbp1, Mocs1, Chtf8, Ash1l, Rab28, Itga4, Ezh2, Wrn, Dkc1, Lins1, Podnl1, Acap2, Gk5, Zfp219, Med4, A930002H24Rik, Zc3h4, Gdi1, Zbtb7a,
Trappc3, Lrp11, Opa1, Nudt19, Mtfr1l, Nckap5l, Meis2, Pcif1, Ap2a2, Map7d1, Gspt1, Cpeb3, Tulp4, Echdc1, Cenpe, Pcgf1, Myl12a, Gnb2, Tle1, Lpcat4, Cnot11, Rcan1, Bmf, Dusp7, Gsk3b,
Acp5, Hadhb, Pdp2, Hrob, Foxp4, Pgbd1, Ubr2, Srsf2, Pax6, Kpna4, Thap7, Hif1a, Rfng, Rbl2, Arrdc1, Wdr19, Dennd3, Fto, Commd2, Ndufa2, Cox5a, Ino80d, Oxsm, Ep300, Ninl,
Isyna1, Hexd, Mapk3, Exosc10, Zfp516, Vamp2, Tex10, Ppp4r1, Prkrip1, Vsir, Stx7, Ccl27a, Dazap2, Hoxc10, Eno2, Plxna3, Zrsr2-ps1, Pros1, Nelfa, Cstb, Dnali1, Sel1l, Eloc, Ankrd40, Sec13,
Pnkd, Osbpl11, Mea1, Pak1, Per2, Zfp148, Naif1, Metap1, Nrde2, Prkab2, Rhog, Otulin, Dnttip2, Mars1, Vps35l, Igfbp2, Bcl2l2, E2f3, Tdp1, Gadd45a, Coq4, Prkar1a, Pcnx2, Extl2, Itga5,
Ankrd10, Selplg, Stk3, Naa35, Eaf1, Cand1, Cish, Ptgr3, Spryd3, Wdfy3, Armc10, Catsperg1, Rps6ka1, Lancl2, Thoc2l, Rnf122, Sbk1, Erlec1, Bhlhe40, Prrc1, Pdlim5, Oas3, 2010109A12Rik, B4galt3, Zbtb37,
Cib1, Plekho1, Slc7a5, Cdk17, Clock, Tmem191, Lrrc46, Atrn, Ppp5c, Vim, Asb3, Mvb12b, Uck2, Spred1, Tlr9, Ggt7, Chd9, Ece2, Eme2, Leo1, Cln8, Mgat4a, Sec62, Phka2, Arhgef7,
E4f1, Tbc1d17, Arhgef1, Spa17, Fpgs, Med26, Vav2, Thyn1, Syf2, Lzts2, Cyrib, Sgta, Plekha4, Ubr7, Zcchc17, Bmi1, Zfp64, Stim1, Tbc1d8, Gm6658, Tfe3, Htr1a, Lrrc75a, Fbxo11, Ddb1,
Tmed4, Dennd1c, Pip5k1c, Trub2, Dnm1l, Rpl9, Scrn2, Mtch2, Ubtd2, Gtpbp1, Uba1, Zfp346, Ahnak, Rab11fip2, Cimap2, Tnfrsf1b, Six5, Ggnbp2, Ruvbl2, St6galnac4, Pet100, Brwd3, Hadha, Mlf2, Hes2,
Zfp263, Rmnd1, Ubald1, Trpc1, Nthl1, Ik, Tchp, Tle3, Gcc1, Stk11ip, Capzb, Smad4, Septin6, Ewsr1, Actn3, Klc2, Zbtb20, Mlana, Tmem167, Arhgef9, Osbpl9, Rps25, Adamts13, Tomm5, Nipsnap1,
Espn, Cdk18, Ctnna1, Qki, Cltc, Dip2b, Cnih1, Gm3625, Slc16a10, Ccdc102a, Jak2, Ehd1, Gna12, Plk3, Hypk, Vps45, Ipo13, Zfp511, Puf60, Six1, Septin9, Ifi35, Slc25a23, Rabac1, Inhbe,
Tmem120a, Fmr1, Fn3k, Tmem106a, Ahdc1, Tmem229b, Crebzf, Bbc3, Zfp282, Kctd3, Ntmt1, Pgpep1, Gak, Atxn3, Tsku, Gcnt2, Erp29, Llgl1, Skic8, Snd1, Kel, Sh2b1, Mrpl39, Ankrd35, Chmp4b,
Hnrnpl, Spata24, Tmem170, Schip1, Bhlhb9, Naa15, Wnk1, Kdm5b, Cpeb2, Brip1, Nab2, Usp9x, Pdcd5, Hoga1, Dnase1l1, Tmem240, Slc9a1, Sstr3, Ccdc71, Ankra2, Eif6, Chic2, Sdccag8, Sesn1, Cd151,
Tmem41a, Fahd1, Lhx3, Xpo6, Mrps27, Brat1, Ikzf3, Rcn2, Primpol, Kbtbd2, Foxn2, Ppp1r1b, Pim3, Zfp784, Ubald2, Antxr1, Pkn3, Anapc1, Nmt2, Synrg, Ube2q2, Heg1, Ddi2, Sptlc2, Prdx2,
Rnmt, Chka, Lig3, Fbxo34, Slc35a5, Adam11, Mcmbp, Acot13, Trappc10, Cep85l, Tnfsf9, Tmem256, Taco1, Pcx, Pfdn4, Spink10, Cops7a, Zfp629, Trex1, Aldoa, Nrxn2, Eeig2, Pbx3, Prkch, Mex3d,
Tdrd9, Cers2, Nit1, Osgin1, Pigx, Sema4a, Cdk5rap3, Bcl10, Dhdh, Esyt2, Pds5b, Lamtor2, Ttc39d, Sh3bgrl, Akap10, Usp12, Rasa4, Pcyt1a, Zbed4, Cacna1c, Asb8, Snrk, Pck2, Kcnn1, Tg,
Mpc1, Snrnp40, Tbc1d23, Atp6v0a1, Rp9, Adora2b, Rrp9, Zfp30, Zbtb32, Fam20b, Eif2a, N4bp2l2, Srp9, Hmgcs1, Baiap2, Fut4, Celf3, Bcl9, Map3k10, Tgfb1, Ddit4l, Celf2, Snx16, Pafah1b2, Inmt,
B430305J03Rik, Inpp5d, Clstn3, Gm5447, Phldb3, Pik3r6, Lmnb1, Zfp277, Ice1, Odc1, Anln, Stag2, Sos1, Sh3glb1, Cntnap1, Sema4d, Prkra, Esyt1, Mettl5, Sfxn2, Sfmbt1, Tkt, Mrpl49, Plaa, Gpd2,
Pip4p2, Lig1, Nfkbia, Faah, Pycr1, H2ac21, Trim30b, Ccdc157, Itpr3, Dpy19l4, St8sia4, Cyb561a3, Mia2, Dnaja2, Dynlt1, Sh2b2, Gabpa, Coasy, Cdca4, Cryz, Kdm3b, Ubl3, Klhdc2, Cul1, Lnx2,
Tcirg1, Hs2st1, Brd10, Pdia3, Rasl10a, Catsper2, Rbp2, Sord, Slc25a20, Cops6, Pcmt1, Slc39a1, Cdh24, Cdk13, Ascc3, Grap2, Mrpl57, Actr2, Tob1, Phb2, Klhdc1, Aak1, Il10rb, Dcph1, Rusc1,
Tmem65, 2310022A10Rik, Xkr5, Isg20, Zfp113, Zscan21, Fam220a, Arhgef19, Tgds, Gnas, Ptpn3, Alg3, Ap5s1, Cdc42ep2, Ptch1, Kdm6b, Usp47, Il11ra1, Tpm3, Pphln1, Ghdc, Morf4l2, Ddit4, Wbp4, Rgs19,
Taok3, Scamp3, Echs1, Khk, Akirin1, Wipf2, Ikbkg, Prepl, Mblac2, Mphosph8, Klhl8, Gpsm1, Ctdsp2, Zfand2b, Bud23, Gpr108, Alg12, Ttc38, Zswim9, Serac1, Acin1, Map3k7, Grik4, Cfap57, Atp2b1,
Madcam1, Kcnq1, Farp2, Rps6ka3, Ctsz, Zfp623, Naxe, Gstm4, Ulk2, Xpr1, Prn, Tdg, Uqcc2, Trim23, Cyth1, Jak3, Ccdc74a, Dpp9, Gls2, Prnp, Rabep2, Zkscan17, Elmod2, Lrp8, Cep170,
Cluh, Aqr, Tbl2, Lekr1, Msl1, Tsc22d3, Pmf1, Tmed2, Arl5a, Cln6, Dazap1, Hopx, Frg2f1, Mospd2, Znrf1, Golga7b, Parvb, Rnf130, Anapc11, Ubqln4, Acbd6, Ttc4, Nr2f6, Alkbh7, Ptges2,
Pla2g15, Taf4, Hdc, Dicer1, Proser1, Ndufa9, Slc2a3, Gpbp1l1, Arl2, Adnp, D5Ertd579e, Marchf5, Il4i1, Setd1a, Mpg, Nsun3, Coq8a, Sde2, Rhoh, Rad9b, Trpv2, Fancg, Rpl28, Tal1, Inpp5e,
Bhlha15, Pus1, Nanos1, Dexi, Nrros, Cat, Tomm70a, Spred3, Adgrg1, Strn3, Cacnb3, Fyn, Pcgf3, Eeig1, Slc48a1, Ube2r2, Med9, Dnajc22, Egr1, Hnrnpa3, Elp1, Tbc1d8b, Ywhah, Zfyve27, Cops7b,
Zfp644, Map1s, Vps29, Snx12, Slc26a1, Pdss1, Msh6, Nfyb, Hdhd2, Ss18l2, Atp5mc1, Ccl25, Spty2d1, 4933427D14Rik, Tmsb4x, Sugp2, Cggbp1, Pimreg, Cysrt1, Tmem176b, Erv3, Ep400, Tspo, Grsf1, Slc30a5,
Ccdc181, Ublcp1, Creb3, Ripk3, Zfp703, Tatdn1, Mims1, Uqcc1, Itfg1, Slc43a1, Atp5mc3, Slc12a6, Rbm48, Rnf25, Ccdc47, Cpne3, Pdia6, Tsc22d2, Akna, Mtmr2, Trmt1, Aurkaip1, Mapk1, Slc16a3, Psen2,
Pals2, Tmem44, Gprc5a, Spata2, Uvssa, Socs6, Ssx2ip, Kcnk10, Cplane1, Recql4, Pttg1ip, Capn2, Aco2, Etf1, Phyh, Mindy3, Mtpn, Vta1, Vsig10, Fbxo47, Carf, Pten, Emc8, Polr2d, Polk,
Actl6b, Cactin, Mus81, Cnnm2, Steap3, Ap1g2, Hnrnpdl, Dennd5a, Senp5, Cnot6, Pou2f2, Pou6f1, Mki67, Tanc1, Aacs, Anxa5, Tex261, Nlgn2, D16Ertd472e, Cenpf, Rnf13, Ski, Dhrs13, Mafa, Armh1,
Ocrl, Ivns1abp, Msto1, Mxd3, Cdc42se1, Xkr8, Zfp280d, Hdac5, Dhx40, Uri1, Rad51b, Zbtb5, Fbxl4, Rad17, Ankrd28, Cul3, Ddost, Pcna, Tapt1, Btbd6, Snx9, Elmod3, Wars1, Btf3l4, Noazfp,
Kat14, Jarid2, Hid1, Ramac, Stard10, C1rb, Gusb, Cd80, Abl2, Atf2, Fank1, Tab3, Selenom, Letmd1, Mccc1, Faap100, Ptpn4, Tbl1xr1, Edem3, Arih2, Mia3, Rprd2, Zfp512, Scarb2, Prxl2a,
Anxa2, Cog8, Metrn, Pacs2, Cutc, Gnl3, Bpnt2, Grk5, Atp6ap1, Ndufc2, Slc25a16, Zfand3, Pqbp1, Mief1, Rac1, Efcab11, Ttbk2, Oma1, Tmpo, Hace1, Pola2, Plcd3, Arhgap12, Zfp367, Npm3,
Rnf126, Per1, Actr10, Fam241b, Ly6m, Ints5, Dhrs1, Map3k12, Cbarp, Reps1, Col1a1, Ubqln2, Gxylt1, Pacc1, Abcd4, Asphd1, Zfp316, Hbs1l, Zdhhc23, Col23a1, Whrn, Sclt1, Spn, Paxip1, Abhd11,
Svbp, Rab35, Gm9776, Pygl, Tmed7, Cttn, Map2k1, Zfpm1, Slc27a4, Senp1, Ybx3, Ubac2, Tsg101, Rnf166, Hbp1, 4930579F01Rik, Sepsecs, Ndrg1, Rasa3, Tmem53, Arpc5, Cux1, Npc1, Nr1h2, Ino80b,
Zc3h3, Stat6, Uqcrc1, Taf9, Ptpn18, Mxi1, Zcchc2, Atg101, Anapc13, Ptpra, Blm, Ak5, Ppp1r12b, Slc30a9, Gigyf2, Add2, Dynlt4, Arhgef2, Psmd11, Stk24, Ap3s1, Rassf2, Dhx32, Zbtb39, Gbp2,
Diablo, Lmf2, Dnajc30, Atg2b, Slc39a13, Rfwd3, Zzz3, Zfp512b, Prmt7, Dgkq, Mex3b, Slc35b2, Gm20661, Wsb1, Sra1, Rhd, Naa16, Sh2d3c, Zfp41, Usp45, Abhd17c, Slc30a7, Wfdc21, Xylt1, Six2,
Eif4g3, Esrra, Hoxd8, Arf6, Ncbp2as2, Klf10, Bcor, Braf, Hgh1, Ccne2, Oaz2, Lrch4, Chst14, Rab11a, Raly, Ankhd1, Nelfb, Ttc13, Ghitm, Acox1, Dennd2d, Atxn1, Eef1akmt2, Faap20, Fa2h,
Ing4, Cdkn2aip, Vps26b, Mipol1, Rela, Acmsd, Dyrk3, Abca1, Ccdc134, Rab4a, Fbxw7, Gtf2h2, Zdhhc4, Rnps1, Abr, Zbtb2, Srf, Rai1, Lrrc59, Epc2, Nlrx1, Jag2, Arhgap9, Dut, Mnat1,
Pcnx1, Mllt6, Cpap, Ank3, Chek2, Samd8, Ank2, Strada, Upf2, Syt14, Eif1, Immp1l, Atf3, Septin8, Slc35a1, Tor4a, Gsn, Dusp8, Ociad1, Sdr39u1, Svip, Slc4a7, Tmem217, Slc66a2, Rbm39,
4930558K02Rik, Scyl2, Tmc6, Katnb1, Ccin, Ddc, Gatad2b, Iqgap1, Lrch1, Sp6, Rora, Apool, Zfp276, Cd83, Ppp4r3a, Ccz1, Cep95, Lrig2, Ccdc6, Ptrh2, Vgll4, Iars2, Ubp1, Smg7, Sash3,
Atg7, Itgal, Zdhhc5, Dclre1a, Hnrnph1, Zfp473, Slc29a1, Pcyt2, Copg1, Syde2, Washc4, Hus1, Pex16, Sik2, Ppp1r14b, Pabpc4, Tmed10, Pias4, Styx, Tgfb3, Gfus, Ppp2r5a, Gdpgp1, Dnajc13, Cfap74,
Hoxc9, Nr6a1, Ap3d1, Alg11, Ift54, Ptpn7, Rhoa, Rab27a, Abl1, Twf1, Mast1, Fbf1, Hnrnph3, Uggt1, Ints12, Ap5z1, Nat9, Cntrob, Pwp1, Mapk1ip1, Hk1, Sh2d2a, Ube2i, Adnp2, Nagk

Transcription factor: Maz (MYC-associated zinc finger protein (purine-binding transcription factor))
